# HP_RECURRENT_TONSILLITIS

Organism: Homo sapiens
Source: MSigDB 2026.2.Hs, Human Phenotype Ontology

Recurrent tonsillitis. Inflammation of the tonsils that has occurred repeatedly. The definition of recurrent may vary somewhat, but the criteria used recently as a measure of severity were five or more episodes of true tonsillitis per year, symptoms recurring for at least a year, and episodes that are disabling and that prevent normal functioning. In some cases recurrent tonsillitis may be related to immunosusceptibility. Evidence exists for a genetic predisposition for recurrent tonsillitis. [https://orcid.org/0000-0002-0736-9199, PMID:15897415]

Members (17):
BLM C3 CYBC1 ELANE HIVEP2 IGHG2 IGKC MPEG1 MYO5A PIK3CD RIPK1 SCNN1A SCNN1B SCNN1G SEC61A1 TBK1 TOP2B

Exact source: HP:0011110
